# meningococcal infections; sepsis

Organism: Homo sapiens
Source: Harmonizome dataset GAD Gene-Disease Associations
Set type: disease
Association: gene-disease associations curated from genetic association studies
Measurement: genetic association by data aggregation from genome-wide association and other genetic association studies

disease cluster belonging to disease group infection (Genetic Association Database)

Genes (7):
BAG6, CCHCR1, LST1, LTA, NFKBIL1, NOTCH4, TNF
